GO term: TRAF2-GSTP1 complex
Species: Mus musculus
Database: Gene Ontology annotations
Description: A protein complex comprising tumor necrosis factor (TNF) receptor-associated factor 2 (TRAF2) and glutathione S-transferase pi 1 (GSTP1). This complex is thought to disrupt the TNF signaling cascade, thus down-regulating inflammatory responses.
Identifier: GO:0097057
Parent terms: is a protein-containing complex
Aspect: cellular component
Evidence codes: IEA electronic annotation; ISO sequence orthology

Genes annotated directly (4):
- Gstp1 (glutathione S-transferase, pi 1): part of, ISO
- Gstp2 (glutathione S-transferase, pi 2): part of, ISO
- Gstp3 (glutathione S-transferase pi 3): part of, ISO
- Traf2 (TNF receptor-associated factor 2): part of, IEA; ISO
